# tRNA (cytidine(32)-2'-O-ribose)-methyltransferase activity

Organism: Rattus norvegicus
Source: Gene Ontology annotations
Aspect: molecular function
Evidence codes: IEA electronic annotation; ISO sequence orthology

Catalysis of the reaction: cytidine(32) in tRNA + S-adenosyl-L-methionine = 2'-O-methylcytidine(32) in tRNA + S-adenosyl-L-homocysteine + H+.

Genes annotated directly (1):
- Ftsj1 (FtsJ RNA 2'-O-methyltransferase 1): enables, IEA; ISO

Identifier: GO:0106339
Synonyms: tRNA (cytidine 32-2'-O)-methyltransferase activity; tRNA (cytidine(32)-2'-O)-methyltransferase activity
Parent terms: is a tRNA (cytidine) methyltransferase activity
